Transcription factor: ZNF521 (zinc finger protein 521)
Species: Homo sapiens
Database: TransmiR v3, ChIP-seq

Level 1: binding at a predicted promoter (9):
hsa-mir-12136, hsa-mir-8089, hsa-mir-6724-2, hsa-mir-10396b, hsa-mir-10401, hsa-mir-6724-3, hsa-mir-6724-4, hsa-mir-6724-1, hsa-mir-3648-1
